Disease: Davis-Wells syndrome
Species: Xenopus tropicalis
Database: Alliance of Genome Resources disease annotations
Description: A syndrome characterized by mild cognitive impairment, dysmorphism featuring oculoauricular abnormalities, and developmental defects involving genitourinary and digestive tracts that has material basis in homozygous or compound heterozygous mutation in the CACHD1 gene on chromosome 1p31.
Identifier: DOID:0070692
Parent terms: is a autosomal recessive disease; is a syndrome
Evidence codes: IEA electronic annotation

Associated genes (1):
- cachd1 (cache domain containing 1): implicated via orthology, IEA based on CACHD1 (Hsa)
